Organism: Homo sapiens
Source: Gene Ontology annotations
Aspect: biological process
Evidence codes: IBA biological aspect of ancestor; IDA direct assay

Genes annotated directly (3):
- ABT1 (activator of basal transcription 1): involved in, IBA
- PRKDC (protein kinase, DNA-activated, catalytic subunit): involved in, IDA PMID:32103174
- XRCC5 (X-ray repair cross complementing 5): involved in, IDA PMID:32103174

GO term: small-subunit processome assembly
The aggregation, arrangement and bonding together of proteins and RNA molecules to form a small-subunit processome.
Identifier: GO:0034462
Synonyms: small subunit processome assembly; SSU processome assembly
Parent terms: is a protein-RNA complex assembly; part of cytosolic small ribosomal subunit assembly
